Organism: Danio rerio
Source: ZFIN single-gene phenotypes, by affected structure or process
Aspect: biological process

Genes whose perturbation gives this phenotype (1):
- si:ch73-105b23.6 (si:ch73-105b23.6): (delayed) s843Tg + CRISPR1-si:ch73-105b23.6 + CRISPR2-si:ch73-105b23.6 + CRISPR3-si:ch73-105b23.6 + CRISPR4-si:ch73-105b23.6 ZDB-PUB-220622-69; (delayed) s843Tg + MO1-si:ch73-105b23.6 ZDB-PUB-220622-69; (delayed) s843Tg + MO2-si:ch73-105b23.6 ZDB-PUB-220622-69

Further genes annotated to more specific terms (6):
cemip2, prkd2, gars1, mmd, krit1, actc1a

Phenotype: endocardial cushion morphogenesis
The process in which the anatomical structure of the endocardial cushion is generated and organized. The endocardial cushion is a specialized region of mesenchymal cells that will give rise to the heart septa and valves.
Identifier: GO:0003203
Parent terms: is a mesenchyme morphogenesis; part of heart morphogenesis; part of endocardial cushion development
Child terms with annotated genes: endocardial cushion formation (6)
